Organism: Homo sapiens
Source: Enrichr library PFOCR Pathways 2023
Set type: genes read from a pathway figure of a published paper
Resource: https://pfocr.wikipathways.org/

Genes (11):
MAK CD79A IRAK2 PLCG2 IRAK1 MTOR HCK STAT3 BCR TRAF6 TLR9

Gene set: PMC6959184 F1
Study: PMC6959184
